SELETRACETAM
Homo sapiens, Probes & Drugs

Targets (4):
- CACNA1B (calcium voltage-gated channel subunit alpha1 B): blocker
- GLRA1 (glycine receptor alpha 1): binding agent
- GLRB (glycine receptor beta): binding agent
- SV2A (synaptic vesicle glycoprotein 2A): modulator; drug target
